# mucin granule

Organism: Gallus gallus
Source: Gene Ontology annotations
Aspect: cellular component
Evidence codes: IEA electronic annotation

A secretory granule that contains mucin.

Genes annotated directly (1):
- SLC17A9 (solute carrier family 17 member 9): is active in, IEA

Identifier: GO:0098594
Parent terms: is a secretory granule
